syndromic microphthalmia
Homo sapiens, GenCC gene-disease validity submissions

Identifier: MONDO:0016073

Genes (2):
- FAT1 (FAT atypical cadherin 1): definitive (autosomal recessive, LiferaOmics) PMID:30862798 PMID:34013115
- MAB21L2 (mab-21 like 2): limited (autosomal recessive, Ambry Genetics)
